Organism: Mus musculus
Source: Gene Ontology annotations
Aspect: biological process
Evidence codes: ISO sequence orthology

Genes annotated directly (1):
- Kcne2 (potassium voltage-gated channel, Isk-related subfamily, gene 2): involved in, ISO

GO term: regulation of cyclic nucleotide-gated ion channel activity
Any process that modulates the frequency, rate or extent of cyclic nucleotide-gated ion channel activity.
Identifier: GO:1902159
Synonyms: regulation of cyclic nucleotide activated ion channel activity; regulation of cyclic nucleotide gated ion channel activity; regulation of cyclic nucleotide-activated ion channel activity
Parent terms: is a regulation of transmembrane transporter activity
